# Signaling By High-Kinase Activity BRAF Mutants R-HSA-6802948

Organism: Homo sapiens
Source: Enrichr library Reactome 2022
Set type: genes taking part in a curated pathway
Resource: https://reactome.org/download-data

Genes (33):
- APBB1IP (amyloid beta precursor protein binding family B member 1 interacting protein)
- ARAF (A-Raf proto-oncogene, serine/threonine kinase)
- ARRB1 (arrestin beta 1)
- ARRB2 (arrestin beta 2)
- BRAF (B-Raf proto-oncogene, serine/threonine kinase)
- CNKSR1 (connector enhancer of kinase suppressor of Ras 1)
- CNKSR2 (connector enhancer of kinase suppressor of Ras 2)
- CSK (C-terminal Src kinase)
- FGA (fibrinogen alpha chain)
- FGB (fibrinogen beta chain)
- FGG (fibrinogen gamma chain)
- FN1 (fibronectin 1)
- HRAS (HRas proto-oncogene, GTPase)
- IQGAP1 (IQ motif containing GTPase activating protein 1)
- ITGA2B (integrin subunit alpha 2b)
- ITGB3 (integrin subunit beta 3)
- KSR1 (kinase suppressor of ras 1)
- KSR2 (kinase suppressor of ras 2)
- MAP2K1 (mitogen-activated protein kinase kinase 1)
- MAP2K2 (mitogen-activated protein kinase kinase 2)
- MAPK1 (mitogen-activated protein kinase 1)
- MAPK3 (mitogen-activated protein kinase 3)
- MARK3 (microtubule affinity regulating kinase 3)
- NRAS (NRAS proto-oncogene, GTPase)
- PEBP1 (phosphatidylethanolamine binding protein 1)
- RAP1A (RAP1A, member of RAS oncogene family)
- RAP1B (RAP1B, member of RAS oncogene family)
- RNASE3 (ribonuclease A family member 3)
- SRC (SRC proto-oncogene, non-receptor tyrosine kinase)
- TLN1 (talin 1)
- VCL (vinculin)
- VWF (von Willebrand factor)
- YWHAB (tyrosine 3-monooxygenase/tryptophan 5-monooxygenase activation protein beta)
